# alcohol catabolic process

Organism: Homo sapiens
Source: Harmonizome dataset GO Biological Process Annotations 2023
Set type: biological process
Association: gene-biological process associations from curated gene annotations
Measurement: association by literature curation

The chemical reactions and pathways resulting in the breakdown of alcohols, any of a class of compounds containing one or more hydroxyl groups attached to a saturated carbon atom. (Gene Ontology, GO_0046164)

Genes (9):
CYP7A1 APOE AKR1D1 SNX17 SRD5A3 ADH4 CYP27A1 CYP46A1 SCARF1

Link: http://amigo.geneontology.org/amigo/term/GO_0046164
